# negative regulation of primary miRNA processing

Organism: Mus musculus
Source: Gene Ontology annotations
Aspect: biological process
Evidence codes: IEA electronic annotation; ISO sequence orthology

Any process that stops, prevents or reduces the frequency, rate or extent of primary microRNA processing.

Genes annotated directly (4):
- Il6 (interleukin 6): acts upstream of, ISO
- Lin28b (lin-28 homolog B): involved in, IEA; ISO
- Mecp2 (methyl CpG binding protein 2): involved in, ISO
- Stat3 (signal transducer and activator of transcription 3): involved in, ISO

Identifier: GO:2000635
Synonyms: negative regulation of pri-miRNA processing; negative regulation of primary microRNA processing
Parent terms: is a negative regulation of miRNA processing; is a regulation of primary miRNA processing
Regulates: negatively regulates primary miRNA processing
